phosphodiesterase activity, acting on 3'-phosphoglycolate-terminated DNA strands
Mus musculus, Gene Ontology annotations

Catalysis of the hydrolytic removal of phosphoglycolate from the 3'-terminus of a 3'-phosphoglycolate-terminated DNA strand.

Identifier: GO:0090580
Parent terms: is a phosphoric diester hydrolase activity; is a catalytic activity, acting on DNA
Aspect: molecular function
Evidence codes: IEA electronic annotation; ISO sequence orthology

Genes annotated directly (1):
- Apex1 (apurinic/apyrimidinic endonuclease 1): enables, IEA; ISO
